Structure: larval abdominal lch5-2 neuron
Species: Drosophila melanogaster
Database: Alliance of Genome Resources curated wild-type expression
Description: Second most anterior lch5 neuron. This neuron has a relatively extensive branching pattern (Merritt and Whitington, 1995).
Identifier: FBbt:00047271
Synonyms: lch5(2); lch5-2
Parent terms: is a larval abdominal lch5-2/4 neuron

Genes expressed here (1):
- lov (jim lovell): (embryonic stage 15, immunohistochemistry) PMID:23620738
